Cholesterol 24-hydroxylase (CYP46A1)
Therapeutic Target Database, clinical trial target

Gene: CYP46A1
Synonyms: Cytochrome P450 46A1; CYP46; Cholesterol 24S-hydroxylase; Cholesterol 24-monooxygenase; CH24H
Class: Paired donor oxygen oxidoreductase
EC number: EC 1.14.14.25
Function: Primarily catalyzes the hydroxylation (with S stereochemistry) at C-24 of cholesterol side chain, triggering cholesterol diffusion out of neurons and its further degradation. By promoting constant cholesterol elimination in neurons, may activate the mevalonate pathway and coordinate the synthesis of new cholesterol and nonsterol isoprenoids involved in synaptic activity and learning. Further hydroxylates cholesterol derivatives and hormone steroids on both the ring and side chain of these molecules, converting them into active oxysterols involved in lipid signaling and biosynthesis. Acts as an epoxidase converting cholesta-5,24-dien-3beta-ol/desmosterol into (24S),25-epoxycholesterol, an abundant lipid ligand of nuclear NR1H2 and NR1H3 receptors shown to promote neurogenesis in developing brain. May also catalyze the oxidative metabolism of xenobiotics, such as clotrimazole. P450 monooxygenase that plays a major role in cholesterol homeostasis in the brain.

Drugs by highest clinical status
Phase 2: TAK-935 (inhibitor)
Patented: PMID25514969-Compound-Figure3 (inhibitor); PMID25514969-Compound-8 (inhibitor); PMID25514969-Compound-10 (inhibitor); PMID25514969-Compound-9 (inhibitor); PMID25514969-Compound-Figure2-3 (inhibitor); PMID25514969-Compound-11 (inhibitor); PMID25514969-Compound-Figure2-4 (inhibitor); PMID25514969-Compound-13 (inhibitor); PMID25514969-Compound-12 (inhibitor); PMID25514969-Compound-Figure2-2 (inhibitor)
